Organism: Homo sapiens
Source: miEAA, miRPathDB GO Biological process mature

microRNAs (9):
hsa-let-7a-3p, hsa-let-7f-1-3p, hsa-let-7f-2-3p, hsa-miR-1185-1-3p, hsa-miR-1185-2-3p, hsa-miR-135a-5p, hsa-miR-135b-5p, hsa-miR-663a, hsa-miR-98-3p

microRNA set: negative regulation of heterotypic cell-cell adhesion
